# MSX2 (msh homeobox 2)

Organism: Homo sapiens
Source: ChEA3 tissue library, other lower GI
Content: genes co-expressed with the factor in samples of this tissue

Co-expressed genes (300):
PGR, RCN2, CBLN4, DCPH1, SFRP4, UBE2FP3, PGRMC1, CDK1, DNAJC10, MTPN, TCAF1, RMI1, DPY19L1, PPP2R2C, PABPC4L, RBBP4, ESR1, CDCA7, MSANTD3-TMEFF1, GASK1B, FBXL21P, TRMT9B, PSIP1, FAM81A, EDAR,
PABIR2, GPM6B, ZNF849P, ANP32E, CRISPLD1, AC007204.3, AADAT, SLFN13, SIAH3, FAM169A, SLC39A6, CYCSP34, TMEFF1, GOLGA6L9, NHS, P2RY14, CCNE2, TCERG1, THOC1, LIMS1, VWDE, DGKE, IFT80, DDIAS, SMC4,
RCN1, NUDT21, HMGN1, ERMN, MYEF2, RP11-420K14.3, SCML1, FANCL, RGS7BP, FAM13B, PNISR, NAP1L1, UBE2U, KMO, CCDC14, RP11-797H7.1, RP11-793H4.1, ZPBP, ZNF367, HSPH1, HNRNPA2B1, HMGB1, AFF2, RANP4, ASNSP3,
STX18, CPM, BCAP29, ANAPC4, THUMPD1, FANCI, CD24, ZNF117, ZNF10, RUMY4, CTD-2542C24.14, SUB1P1, DSCC1, ZWILCH, RP11-611L7.2, SFPQ, GCLC, BNIP3P18, PNN, EZH2, STXBP6, LEF1, FAM111B, RP11-478C6.6, HDAC2,
DIO2, ZNF726, HNRNPD, SPIN1, BNIP3P15, RP11-746P2.3, RP11-386M24.1, DEK, TSLIG3B, CEP55, ADAMTS20, RP11-686D22.3, RP11-562I5.1, BNIP3P17, EPHA5, SLC15A2, PTGES3, SLC22A16, DPY19L2, NUCKS1, SYNCRIP, NUF2, RP11-210N13.1, LUC7L2, ZRANB2,
C1GALT1P1, ZNF732, OXR1, TIA1, B3GALNT1, CYP4X1, DENR, SRSF11, PHF6, NPAS3, GXYLT1, FBXO5, RUMY3, ERI2, MFAP3L, TTK, SRSF10, RP11-522B15.6, TMED10, NCAPG2, HNRNPH1, MIS18BP1, VN1R93P, CMTM6, TMEM123,
PLCZ1, ADGRG2, DCAF12L1, CNTNAP3P1, ZNF730, ZFP2, MYBL1, NFYB, ZNF626, NPM1P9, CTC-260E6.9, SRSF6, KIF11, BMPR1B, RP11-3B12.4, CIP2A, ST6GAL2, RP11-678L1.1, FAM124B, BAG5, IGF1, PLK4, EFHC2, DUT, HAT1,
RFC3, TIAL1, CFAP44, CTD-2299I21.1, RBM25, SLC47A1, KIF14, PJVK, GOLGA8CP, TEX56P, DCAF17, AP1S2, EDNRA, MZT1, BBS2, CCNA2, TRA2A, RP11-724O16.1, LMAN1, CT55, RP11-278J20.2, E2F7, ARL15, BNIP3P39, ABCD2,
ARGLU1, RAD51AP1, AADACL3, EDDM3B, SET, TRA2B, ZNF680, MT-ATP8, GEN1, ISOC1, USP1, ZNF833P, RP11-173M1.5, CTD-2623N2.3, SOX17, RP11-379B18.1, MTX3, ZNF83, HNRNPA3, SHCBP1, CMB9-14B22.1, AC003973.1, AC073415.2, TMPRSS11CP, C18orf54,
TUT4, AC079753.5, RP11-344N17.3, KIF20B, SLC39A8, DPY19L3, ZNF107, POC1B, HMGN1P13, MRE11, CTC-412M14.5, SKA3, GLMN, MPPED2, MRAP2, XPO1, SRSF1, CCDC160, SREK1, PRIMPOL, RP11-317B17.3, DPY19L2P1, ECT2, BNIP3P19, STT3B,
ST8SIA6, PLPPR4, ZNF209P, KLHL14, SLC25A36, SLC16A9, CBFB, BMI1, RUMY2, MCIDAS, MIOS, HNRNPK, RP11-390G14.1, RP11-606M12.1, KPNA3, DGKH, FOXD4L5, RDX, RP11-562I5.2, SYCP2, ANKRD29, SMAD9, SPIN3, YAP1, Z95704.3,
FGL1, EIF4E, SERP1, ZNF561, TRIM60P18, DBX2, KRR1, ARHGAP11A, NIPSNAP3B, SPEF2, SRSF3, ZNF572, RP11-382D8.3, CTD-2561J22.2, SLC25A40, CENPH, TMEM263, GALNT4, RP13-210D15.8, DHX36, ESM1, CHORDC1, ZNF300, AC007000.10, FAM76B
